multiple epiphyseal dysplasia with myopia and deafness
Rattus norvegicus, Alliance of Genome Resources disease annotations

A syndrome characterized by typically mild epiphyseal dysplasia, progessive myopia, retinal thinning, crenated cataracts, conductive deafness and brachydactyly that has material basis in heterozygous mutation in the COL2A1 gene on chromosome 12q13.11.

Identifier: DOID:0111348
Synonyms: EDMMD; multiple epiphyseal dysplasia, Beighton type; multiple epiphyseal dysplasia-myopia-deafness syndrome; multiple epiphyseal dysplasia with myopia and conductive deafness
Parent terms: is a autosomal dominant disease; is a myopia; is a multiple epiphyseal dysplasia; is a syndrome; is a Conductive Hearing Loss
Evidence codes: IEA electronic annotation

Associated genes (1):
- Col2a1 (collagen type II alpha 1 chain): implicated via orthology, IEA based on COL2A1 (Hsa)
